microRNA set: cortical microtubule cytoskeleton (GO:0030981)
Species: Homo sapiens
Database: miEAA, GO Annotations indirect mature

microRNAs (77):
- hsa-miR-10b-5p
- hsa-miR-1205
- hsa-miR-122-5p
- hsa-miR-122b-3p
- hsa-miR-1253
- hsa-miR-1283
- hsa-miR-1321
- hsa-miR-1343-5p
- hsa-miR-16-5p
- hsa-miR-1909-3p
- hsa-miR-196b-5p
- hsa-miR-21-3p
- hsa-miR-3065-3p
- hsa-miR-3119
- hsa-miR-3613-3p
- hsa-miR-3620-3p
- hsa-miR-383-3p
- hsa-miR-3919
- hsa-miR-3960
- hsa-miR-4270
- hsa-miR-4320
- hsa-miR-4441
- hsa-miR-4456
- hsa-miR-4467
- hsa-miR-4468
- hsa-miR-452-5p
- hsa-miR-4654
- hsa-miR-4676-3p
- hsa-miR-4693-5p
- hsa-miR-4708-3p
- hsa-miR-4739
- hsa-miR-4756-5p
- hsa-miR-4766-3p
- hsa-miR-4769-5p
- hsa-miR-490-3p
- hsa-miR-5003-5p
- hsa-miR-504-5p
- hsa-miR-5089-5p
- hsa-miR-5197-3p
- hsa-miR-541-3p
- hsa-miR-548ac
- hsa-miR-548as-3p
- hsa-miR-548bb-3p
- hsa-miR-548d-3p
- hsa-miR-548h-3p
- hsa-miR-548p
- hsa-miR-548z
- hsa-miR-6081
- hsa-miR-6132
- hsa-miR-637
- hsa-miR-6507-3p
- hsa-miR-654-5p
- hsa-miR-6722-3p
- hsa-miR-6751-5p
- hsa-miR-6752-5p
- hsa-miR-6754-5p
- hsa-miR-6769a-5p
- hsa-miR-6769b-5p
- hsa-miR-6803-5p
- hsa-miR-6809-5p
- hsa-miR-6835-5p
- hsa-miR-6836-5p
- hsa-miR-6838-3p
- hsa-miR-6842-5p
- hsa-miR-6852-5p
- hsa-miR-6871-3p
- hsa-miR-7110-5p
- hsa-miR-7851-3p
- hsa-miR-8072
- hsa-miR-8485
- hsa-miR-877-5p
- hsa-miR-892c-3p
- hsa-miR-92a-2-5p
- hsa-miR-92a-3p
- hsa-miR-93-3p
- hsa-miR-939-5p
- hsa-miR-98-5p
